Organism: Gallus gallus
Source: Gene Ontology annotations
Aspect: biological process
Evidence codes: IBA biological aspect of ancestor

Genes annotated directly (2):
- ACTR10L (actin related protein 10-like): involved in, IBA
- ACTR10 (actin related protein 10): involved in, IBA

GO term: retrograde axonal transport of mitochondrion
The directed movement of mitochondria along microtubules in axons towards the cell body and away from the presynapse.
Identifier: GO:0098958
Synonyms: retrograde axon transport of mitochondria
Parent terms: is a retrograde axonal transport; is a axonal transport of mitochondrion
